metallopeptidase activity
Pseudomonas aeruginosa PAO1, Gene Ontology annotations

Catalysis of the hydrolysis of peptide bonds by a mechanism in which water acts as a nucleophile, one or two metal ions hold the water molecule in place, and charged amino acid side chains are ligands for the metal ions.

Identifier: GO:0008237
Parent terms: is a peptidase activity
Child terms with annotated genes: metalloendopeptidase activity (23); metalloexopeptidase activity (15)
Aspect: molecular function
Evidence codes: IBA biological aspect of ancestor; IDA direct assay; IEA electronic annotation; ISS sequence or structural similarity

Genes annotated directly (11):
- PA0572 (hypothetical protein): enables, IDA PMID:22309196
- PA1005 (hypothetical protein): enables, IEA; ISS PMID:9015299
- PA2283 (hypothetical protein): enables, ISS PMID:9015299
- PA2286 (hypothetical protein): enables, ISS PMID:9015299
- PA2529 (hypothetical protein): enables, IEA; IBA
- PA2884 (hypothetical protein): enables, ISS PMID:10747800
- PA4474 (hypothetical protein): enables, IEA; IBA
- PA4632 (hypothetical protein): enables, ISS PMID:9015299
- PA5047 (hypothetical protein): enables, ISS PMID:9015299
- PA5132 (hypothetical protein): enables, ISS PMID:10747800
- pqqF (coenzyme PQQ synthesis protein F): enables, ISS PMID:8606199

Genes annotated directly: enables, IEA (8):
- aprA (alkaline metalloproteinase)
- PA2530 (hypothetical protein)
- PA2783 (hypothetical protein)
- PA3247 (aminopeptidase)
- PA4030 (hypothetical protein)
- pepN (aminopeptidase)
- pmbA (PmbA protein)
- prlC (oligopeptidase A)

Further genes annotated to more specific terms (29):
- ftsH (cell division protein FtsH)
- htpX (protease HtpX)
- lasA (protease LasA)
- lasB (elastase LasB)
- map (methionine aminopeptidase)
- PA0277 (hypothetical protein)
- PA0328 (hypothetical protein)
- PA0639 (hypothetical protein)
- PA0667 (hypothetical protein)
- PA2102 (hypothetical protein)
- PA2172 (hypothetical protein)
- PA2393 (dipeptidase)
- PA2748 (methionine aminopeptidase)
- PA2831 (hypothetical protein)
- PA2939 (aminopeptidase)
- PA3054 (hypothetical protein)
- PA3623 (hypothetical protein)
- PA3649 (zinc metalloprotease)
- PA3787 (hypothetical protein)
- PA3982 (metalloprotease)
- PA4404 (hypothetical protein)
- PA4498 (metallopeptidase)
- PA4924 (hypothetical protein)
- PA5133 (hypothetical protein)
- PA5363 (hypothetical protein)
- PA5396 (hypothetical protein)
- PA5551 (hypothetical protein)
- pepA (leucyl aminopeptidase)
- pepP (aminopeptidase)
